microRNA set: regulation of cholesterol transporter activity (GO:0060694)
Species: Homo sapiens
Database: miEAA, GO Annotations indirect mature

microRNAs (11):
hsa-miR-27b-3p hsa-miR-27a-3p hsa-miR-130a-3p hsa-miR-192-5p hsa-miR-1-3p hsa-miR-130b-3p hsa-miR-218-5p hsa-miR-138-5p hsa-miR-20a-5p hsa-miR-20b-5p hsa-miR-215-5p
